TG(18:3(6Z,9Z,12Z)/20:4(8Z,11Z,14Z,17Z)/22:5(7Z,10Z,13Z,16Z,19Z))
Homo sapiens, Harmonizome dataset HMDB Metabolites of Enzymes

Link: http://www.hmdb.ca/metabolites/HMDB53206
Set type: metabolite
Association: protein-metabolite associations by manual literature curation
Measurement: association by literature curation

Genes (34):
- APOA1 (apolipoprotein A1)
- APOA4 (apolipoprotein A4)
- APOA5 (apolipoprotein A5)
- APOB (apolipoprotein B)
- APOC3 (apolipoprotein C3)
- APOE (apolipoprotein E)
- CD36 (CD36 molecule (CD36 blood group))
- CEL (carboxyl ester lipase)
- CES1 (carboxylesterase 1)
- CETP (cholesteryl ester transfer protein)
- CPT1A (carnitine palmitoyltransferase 1A)
- CPT1B (carnitine palmitoyltransferase 1B)
- CPT2 (carnitine palmitoyltransferase 2)
- DGAT1 (diacylglycerol O-acyltransferase 1)
- DGAT2 (diacylglycerol O-acyltransferase 2)
- LIPA (lipase A, lysosomal acid type)
- LIPC (lipase C, hepatic type)
- LIPE (lipase E, hormone sensitive type)
- LIPF (lipase F, gastric type)
- LIPG (lipase G, endothelial type)
- LPL (lipoprotein lipase)
- MGLL (monoglyceride lipase)
- MOGAT1 (monoacylglycerol O-acyltransferase 1)
- MOGAT2 (monoacylglycerol O-acyltransferase 2)
- MOGAT3 (monoacylglycerol O-acyltransferase 3)
- MTTP (microsomal triglyceride transfer protein)
- P4HB (prolyl 4-hydroxylase subunit beta)
- PLB1 (phospholipase B1)
- PNLIP (pancreatic lipase)
- PNLIPRP1 (pancreatic lipase related protein 1)
- PNLIPRP2 (pancreatic lipase related protein 2 (gene/pseudogene))
- PNPLA3 (patatin like domain 3, 1-acylglycerol-3-phosphate O-acyltransferase)
- PNPLA4 (patatin like domain 4, phospholipase and triacylglycerol lipase)
- SLC27A1 (solute carrier family 27 member 1)
